SSX5 (Homo sapiens): relations recorded in curated interaction databases

SSX5 interacts with AGTRAP (IntAct/BioGRID) [PMID 25416956, 29892012, 31515488, 32296183]; AKAP9 (IntAct/BioGRID) [PMID 32296183]; CMTM5 (IntAct/BioGRID) [PMID 32296183]; GOLGA6L9 (IntAct/BioGRID) [PMID 32296183]; NFE2 (IntAct/BioGRID) [PMID 20211142]; PCBD2 (IntAct/BioGRID) [PMID 20211142]; SSX2 (IntAct/BioGRID) [PMID 28514442]; SSX2B (IntAct/BioGRID) [PMID 28514442]; SYP (IntAct/BioGRID) [PMID 32296183]; ZSCAN1 (IntAct/BioGRID) [PMID 20211142].